Organism: Mus musculus
Source: miEAA, miRTarBase mature

microRNAs (22):
mmu-miR-466e-5p, mmu-miR-297b-5p, mmu-miR-466i-3p, mmu-miR-466f-3p, mmu-miR-669f-3p, mmu-miR-329-3p, mmu-miR-542-3p, mmu-miR-466a-5p, mmu-miR-362-3p, mmu-miR-297c-5p, mmu-miR-1198-5p, mmu-miR-26a-5p, mmu-miR-466k, mmu-miR-467f, mmu-miR-297a-5p, mmu-miR-466i-5p, mmu-miR-1187, mmu-miR-511-3p, mmu-miR-466l-5p, mmu-miR-466d-5p, mmu-miR-466p-5p, mmu-miR-3100-3p

microRNA set: Gnb4
